Set: SAGA complex
Species: Homo sapiens
Database: Enrichr library Jensen COMPARTMENTS
Set type: proteins located in a subcellular compartment
Resource: http://compartments.jensenlab.org/

Genes (12):
- ATXN7L3 (ataxin 7 like 3)
- ENY2 (ENY2 transcription and export complex 2 subunit)
- SUPT20H (SPT20 homolog, SAGA complex component)
- SUPT3H (SPT3 homolog, SAGA and STAGA complex component)
- TADA1 (transcriptional adaptor 1)
- TADA3 (transcriptional adaptor 3)
- TAF12 (TATA-box binding protein associated factor 12)
- TAF9 (TATA-box binding protein associated factor 9)
- USP22 (ubiquitin specific peptidase 22)
- USP34 (ubiquitin specific peptidase 34)
- USP51 (ubiquitin specific peptidase 51)
- WDR75 (WD repeat domain 75)
